Organism: Homo sapiens
Source: DISEASES (Jensen lab), knowledge channel; confidence from 1 to 5

Genes annotated directly: confidence 5, MedlinePlus (4):
MAFB, PRSS56, MFRP, CHN1

Further genes annotated to more specific terms (2):
FOXL2 NOG

Term: hyperopia
A refractive error that is characterized by rays of light entering the eye parallel to the optic axis are brought to a focus behind the retina, as a result of the eyeball being too short from front to back.
Identifier: DOID:9834
Synonyms: far-sightedness; farsightedness; hypermetropia
Parent terms: is a refractive error
Child terms with annotated genes: tarsal-carpal coalition syndrome (1); strabismus (3)
